Gene list: retinal degeneration
Species: Homo sapiens
Database: Harmonizome dataset DISEASES Curated Gene-Disease Association Evidence Scores
Set type: disease
Association: gene-disease associations by integrating evidence from manual literature curation
Measurement: association by literature curation

Genes (125):
ABCA4, ABHD12, ADAM9, ADGRV1, ALMS1, APOE, ARL6, ASB10, ASPM, BEST1, C1QTNF5, C2, C3, C9, CA4, CACNA1F, CDH23, CDHR1, CERKL, CETP, CFAP418, CFB, CFH, CFHR2, CFHR4,
CFHR5, CFI, CHM, CIB2, CLRN1, CNGA1, CNGB1, CNGB3, CNNM4, CRB1, CRX, CST3, CX3CR1, CYP1B1, DHDDS, ELOVL4, ERCC6, EYS, F13B, FAM161A, FBLN5, FLVCR1, FSCN2, GUCA1B, GUCY2D,
HARS1, HMCN1, HTRA1, IDH3B, IMPDH1, IMPG2, KCNV2, KLHL7, LIPC, LOXL1, LRAT, LTBP2, MAK, MAP2, MERTK, MFRP, MYO7A, MYOC, NEK2, NR2E3, NRL, NTF4, OPTN, PCARE, PCDH15,
PCYT1A, PDE6A, PDE6B, PDE6G, PDZD7, PEX7, PHYH, PITPNM3, PRCD, PROM1, PRPF3, PRPF31, PRPF6, PRPF8, PRPH2, RAB28, RAX2, RBP3, RDH12, RGR, RHO, RIMS1, RLBP1, ROM1, RP1,
RP2, RP9, RPE65, RPGR, RPGRIP1, SAG, SEMA4A, SLC4A4, SLC7A14, SNRNP200, SPATA7, TBK1, TIMP3, TLR4, TOPORS, TTC8, TTLL5, TULP1, UNC119, USH1C, USH1G, USH2A, WDR19, WDR36, ZNF513
